Gene set: pannus
Species: Homo sapiens
Database: Harmonizome dataset GeneRIF Biological Term Annotations
Set type: biological term
Association: gene-biological term associations from literature-supported statements describing functions of genes
Measurement: association by literature curation

Genes (9):
TNFRSF11B, CX3CL1, MMP14, TGFB1, IL1B, TNFSF11, REG1A, F3, TPT1
